lichen planus
Danio rerio, Alliance of Genome Resources disease annotations

A lichen disease that is located in skin, located in tongue or located in oral mucosa, which presents itself in the form of papules, lesions or rashes.

Identifier: DOID:9201
Synonyms: lichen ruber planus; lichen rubra planus
Parent terms: is a lichen disease
Evidence codes: IEA electronic annotation

Associated genes (4):
- ripk1l (receptor (TNFRSF)-interacting serine-threonine kinase 1, like): marker via orthology, IEA based on RIPK1 (Hsa)
- cd40lg (CD40 ligand): marker via orthology, IEA based on CD40LG (Hsa)
- cat (catalase): marker via orthology, IEA based on CAT (Hsa)
- cd40 (CD40 molecule, TNF receptor superfamily member 5): marker via orthology, IEA based on CD40 (Hsa)
